deoxyribonucleotide biosynthetic process
Xenopus laevis, Gene Ontology annotations

The chemical reactions and pathways resulting in the formation of a deoxyribonucleotide, a compound consisting of deoxyribonucleoside (a base linked to a deoxyribose sugar) esterified with a phosphate group at either the 3' or 5'-hydroxyl group of the sugar.

Identifier: GO:0009263
Synonyms: deoxyribonucleotide anabolism; deoxyribonucleotide biosynthesis; deoxyribonucleotide formation; deoxyribonucleotide synthesis
Parent terms: is a biosynthetic process; is a deoxyribonucleotide metabolic process
Aspect: biological process
Evidence codes: IEA electronic annotation

Genes annotated directly: acts upstream of or within, IEA (4):
- rrm1.L (ribonucleotide reductase M1 L homeolog)
- rrm2b.S (ribonucleotide reductase M2 B (TP53 inducible) S homeolog)
- rrm2.L (ribonucleotide reductase M2, gene 1 L homeolog)
- rrm2.2.L (ribonucleotide reductase M2, gene 2 L homeolog)
